# PMC6824562-pone.0224148.s008.xlsx-DU145 UP-GeneNames

Organism: Homo sapiens
Source: Enrichr library Rummagene signatures
Set type: gene sets mined from supplementary tables of open-access papers
Resource: https://rummagene.com/

Labelled up (74):
ACTN1, AHNAK2, ALDOA, ANXA1, ANXA11, ANXA3, ARPC4, ATL3, CAPN2, CAPNS1, CAPZB, CBR1, CFL2, CKB, CLIC1, CNBP, COTL1, CPNE3, CSTB, CTNNB1, CTNND1, DCTN1, DEK, DNAJB1, DPP3,
DPYSL2, EFHD2, EHD4, EIF3F, ERO1A, FSCN1, GLS, HMGB3, IPO9, KRT18, LDHA, LGALS1, LMNA, MSN, MYL6, MYO1C, NES, NQO1, NTPCR, PACSIN2, PAK2, PFN1, PFN2, PKM, PLS3,
PPP1CB, PTGES3, RAB10, RAB5B, RAB5C, RAB7A, RAD23B, RDX, RNPEP, RPL36A, S100A10, S100A6, SHLD2, SPTAN1, SRI, TAGLN2, TBCB, TGM2, TPM4, TXN, TXNRD1, UBQLN1, UFC1, YWHAQ

Study: PMC6824562
